GO term: cellular response to toxic substance
Species: Candida albicans SC5314
Database: Gene Ontology annotations
Description: Any process that results in a change in state or activity of a cell (in terms of movement, secretion, enzyme production, gene expression, etc.) as a result of a toxic stimulus.
Identifier: GO:0097237
Parent terms: is a response to toxic substance; is a cellular response to chemical stimulus
Child terms with annotated genes: cellular detoxification (22)
Aspect: biological process
Evidence codes: IMP mutant phenotype

Genes annotated directly (1):
- KRE9 (Kre9p): acts upstream of or within, IMP PMID:9707560

Further genes annotated to more specific terms (22):
GPX31 SOD4 SOD1 TSA1B SOD6 CAALFM_C502690WA FDH3 TTR1 GSH2 SOD3 CAALFM_C700270WA TRR1 CAT1 YCF1 CCS1 SOD5 CAALFM_C201920CA YHB1 ZRC1 PRX1 TSA1 GLX3
